# NCIH1623

Organism: Homo sapiens
Source: Harmonizome dataset CCLE Cell Line Gene Expression Profiles
Set type: cell line
Association: gene-cell line associations by differential expression of gene across cell lines
Measurement: gene expression by microarray

disease: adenocarcinoma; non-small cell lung cancer (lung primary) (Cell Line Ontology, CLO_0008005)

High expression (430):
INHA, CIB4, CLSTN3, CFAP52, COX19, ZNF12, PCDHGA10, KRTAP4-1, ASIC3, ST20, ATN1, SELENOI, AMDHD1, VSIG10L, ZNF132, DIP2B, RPRD2, ABCA4, GARIN1B, CYP26B1, CCDC142, CFAP74, CENATAC, LSMEM2, TMPRSS13,
BICRA, C1orf56, FDX1, BANP, STRN4, CYP2C8, CPS1, EML2, MGAT5B, ZSCAN31, SNX27, USP42, DEFB126, PRKAB2, TRDN, CCNT1, ZNF687, TMEM184A, DKFZP586I1420, OAZ3, BCL9L, TAX1BP1, LINC00319, HTRA3, CHD5,
RAB10, NECAB2, MAPRE3, MOB3C, MFAP1, CHST8, PFN4, ECEL1, PON3, TACR1, P4HTM, LRP4, ZNF226, LGSN, GTF3C2, LOC90246, FASTK, MKNK1, CCL19, PLEKHA8P1, SLC30A2, ALPP, KRCC1, LOC284600, LYSMD1,
PSMG3, C3orf49, LOC283856, LOC90784, WIPF3, TAS2R40, OGDH, TRPA1, CIMAP2, TOB2, CPS1-IT1, RACGAP1, TRBV10-2, LOC400655, DDX23, ZNF75A, KATNBL1, SIRT7, ABCC5, DIO2, CREG2, EGF, DHX34, PILRB, DELEC1,
ARR3, CDK5RAP2, BEGAIN, HORMAD1, KRT71, NTN5, OR5AK4P, ST3GAL4, CUX1, KIAA0319, CRTC2, SPINK13, VPS45, DBF4B, ZNF417, CCDC121, ARHGAP35, PTPN23, LIN7B, SF3B4, LMTK2, GARIN1A, OSGIN1, ACADL, SEMA5B,
PKDREJ, LYPD3, OBSL1, DNAAF10, ZNRF2, ZNF264, ZNF274, SLC35A3, ELMOD3, ACAA1, AHCYL1, ADAR, JHY, RFPL3S, MIOS, GGCT, NAALADL2, LOC100127974, BCL2L10, ETFB, S1PR3, SLC35F5, PTS, CHD1L, NUMBL,
SEMA3B, NUTM1, SULT2B1, GDPD5, LOC100505811, CCDC87, ANKRD6, OSTM1-AS1, ZNF638, SLC12A8, IBSP, PWWP3B, IL18, JTB, FECH, BRAT1, CMTM4, ARHGAP33, NVL, THNSL2, JAKMIP3, DPY19L1P1, MPP3, OPN3, ANKRD52,
OR2L1P, ITGAD, CABYR, CSTL1, SLC46A2, ACP6, IDNK, MSX2, FSCN2, IFITM10, PLA2G2D, AGL, NCOA1, DOCK5, UNKL, NDUFAF6, HTATIP2, FBXO24, TSKU, IRX4, CGA, MRPL9, MST1R, LSMEM1, ARHGEF26-AS1,
ZNF683, TTC22, ATXN2, LOC100506497, LINC00543, GPR31, ZNF615, CYTH2, LOC100286922, POU6F2, CCDC149, CLIP4, HECW1, C2orf42, SLC39A8, PAXX, TMEM270, SELE, ZNF674, LRP8, PON1, DNAAF5, FBXL18, LOC647323, HOXC13,
MBD6, ZCRB1, GABRE, MIR9-1HG, ZFAND2A, PACS1, MYPOP, TROAP, DMWD, RNF135, DNTTIP2, ADCY10, SCAF11, CLDN8, ITIH4, MAFG-AS1, SETDB1, TPTE2P6, IGF1R, SPATA19, MROH2A, RCAN3, SLC48A1, OR10H1, MPHOSPH10,
TDP2, VWDE, PPP1R37, SLCO1A2, ANO6, EPHX3, PSCA, KCNMB4, HHIPL2, STYK1, OSBPL7, PCDHA9, ELMO3, EI24, DRC1, OTOF, BMP2, ITPK1-AS1, MRM2, SPR, LINC01587, NAPEPLD, C1GALT1, LUZP4, DMRTB1,
LTAP1, IGHV4-31, GP1BA, MAFG, SLC35E3, MRPS21, CERS2, H2BC12, RBM26, SPAG17, FLNB-AS1, OR2B6, ADGRF2P, USP15, LOC440173, TRIM29, ZNF600, TINCR, PANX2, NAMPT, PRR9, KCNA7, MAGEB3, PSMD4, CDH23,
HCRTR2, GALNS, GABRR1, ICMT-DT, HEATR5A, PHKA1, IVL, AURKC, FNDC8, SYCP1, ZNF544, ZNF416, ZNF202, MRO, GALNT6, CDC42SE1, GCLM, KANSL2, SLCO1B1, COL28A1, SRXN1, PI4KB, SRD5A2, MON2, SAMD11,
C12orf56, ZNF112, PHLPP2, OR1I1, HEXA-AS1, CDKL2, LINC00112, NANOS3, LOC100506870, OVOL1, IFT122, RDX, EIF2AK1, TREML3P, DGCR5, ABCC3, SARS2, CYP4F2, TMEM106C, RPAP3, SUPT7L, SLF1, GAS2L1, RHOV, AFTPH,
ABCC2, ZBTB45, CRTC3, RAB15, ACOT11, KLK2, FBXO11, WDR64, LYPD6B, MBL2, TXNRD1, SPINK6, SRRM5, VPS72, S100A12, MGST1, SGO1, OR6W1P, ATMIN, EPM2AIP1, FURIN, DMPK, HEXIM1, SLC39A1, SEC14L4,
HADHB, LOC100287576, INHBC, CBY2, INTS3, ZNF83, GHSR, KDM2A, SAMD4B, CRISPLD1, SIK2, TCP10L, CDCA3, SLC11A2, CSAD, EEIG2, APOC1P1, PRB3, TNPO1, ZNF135, ZNF862, ZNF880, CPEB2, KRT77, CENPN,
PP12719, CNTN5, GPR156, CDRT15L2, LCNL1, ZNF606, FAM9B, AP5B1, SFXN5, DENND4B, ZNF222, LPA, S100P, DEFB121, SULT1A2, OR8G1, NME6, DEGS1, UBAP1, STAMBP, MLF2, SLC30A8, GP6, NMRAL2P, FGF12,
ZNF831, C1QB, TMEM245, SLCO6A1, ZNF134

Low expression (274):
ZC3H7A, CLEC4G, RPS6, TSN, PDZD8, RNGTT, OSGEP, RWDD2A, TAB2, SF3B5, CDC40, APEX1, PSPC1, CCER1, PCMT1, SCAF8, MMGT1, ZMYM5, MAP3K7, EXOC2, SYNCRIP, PSMB1, SHMT2, RNMT, COX5B,
UBE2J1, OTUD4, RNF113A, PA2G4, MPHOSPH8, TSPAN3, TNMD, SLC22A11, GRIN2C, MED23, RPL11, MSL3, MRPL18, COQ7, SEC63, PNPO, UXT, HDAC2, RMND1, CUL4B, AMD1, PEX3, MACF1, RPL10L, MRPS18A,
MED28, MED16, TSC22D3, NSMCE1, TFB1M, GBP1P1, IFNGR1, CCDC198, ALDH18A1, EIF4EBP1, RP2, LCN15, DARS1, PNP, MACROD2, VTA1, SLC39A12, LCMT1, SPOP, MARF1, SH2B3, COPE, CWF19L1, CST11, NNT,
TRMT11, HAUS6, TMEM181, IPO5, TBP, UBFD1, OAZ1, SLC25A6, CFDP1, G3BP2, EOLA2, PLCXD1, KRT33B, SCN5A, DGLUCY, DDX18, RPF2, PLEKHS1, TM9SF2, CCDC171, HLA-F-AS1, LRRTM4, PNRC2, MTRES1, CD164,
CDK5R1, VPS35L, MPP4, CCNB1IP1, G3BP1, XRCC4, SNX3, HOOK3, RCBTB1, NAT1, ZMYM2, SETDB2, CLEC16A, MYL4, ZNF503, SERAC1, PRRC1, TSPYL1, ZNF440, GSPT1, XPNPEP1, REN, ANKRD40CL, UFM1, WDR36,
MRPL2, PQBP1, GPR180, HAUS7, UAP1, DANCR, DCPH1, COMMD9, RLIM, GPKOW, GDF11, RSU1, CYP7A1, RABEP1, CLTA, HSF2, AGXT, ACTG1, ATG5, AKIP1, NUP43, SPMAP1, TMEM169, ALKBH7, PGK1,
MAMDC4, MARCHF11, VMA21, UBA52, DEXI, MPND, TCEAL8, MGAT2, HMOX2, LOC100130331, TIMM8A, IFI27, POLR2D, NONO, RAP2A, TRUB1, UBE2I, WDR13, PSMD10, METTL17, MSH3, SSR2, PSMD13, ZNF391, SLIT2-IT1,
ELAVL1, C1orf174, PKD1, RCVRN, BCLAF1, NLE1, SLC25A16, SNAPC3, SLC67A2, PNRC1, NUDT21, MACO1, LPIN2, SERINC1, ZUP1, DDX3X, EXOSC3, ZBTB24, RPS4Y1, ZBTB2, IFT140, PPM1K, DMAC1, GCDH, MAGT1,
PGM3, PRMT5-AS1, KAT6B, C12orf75, ESYT1, SLC6A16, YJU2, LOC643355, DGKH, TMA16, RACK1, TEKT3, LRRC27, LYRM2, DCP1B, DCHS1, TMED1, HSDL1, RPL36, IKBIP, NLK, CORO1C, LAMTOR3, RPL3, RAPGEF6,
ASMTL, HDDC2, DCTN4, GMDS, SUGT1, STEEP1, EIF1AX, DCAF4L2, HOATZ, CCNG1, SLC9A6, SARNP, GNA13, MAGEC1, TBPL1, RPS24, SSR4, LTV1, TSR3, MRPL21, REV3L, GOSR2, CRYL1, RAB11FIP3, SNHG5,
TMEM217, BLK, DYRK3, KPNA5, OSTC, GCHFR, RILPL2, MRPL23, HBS1L, IGFBP1, PRIM2, TYR, GHRHR, MRPL30, NOAZFP, COQ3, ARID1B, IL1RAPL1, GDI2, TMEM219, RWDD1, ABCC4, EEF1A1, SLC33A1
